# PMC8554124-DataSheet6.XLSX-45-Hodges Top 30 Up In Caudate

Organism: Homo sapiens
Source: Enrichr library Rummagene signatures
Set type: gene sets mined from supplementary tables of open-access papers
Resource: https://rummagene.com/

Labelled up (30):
APLNR SRPX CP LIFR GBP3 SLC14A1 CD44 RASL12 ZBTB16 HSPB1 SERPINA3 ITPKB GBP2 AQP1 MAFF GFAP VCAN C4B ID3 C3 SLC16A9 GBP1 C4A CSRP2 ASCL1
C4B_2 PLSCR4 DTNA AEBP1 SYTL4

Study: PMC8554124
